Phenotype: decreased cellular reactive oxygen species level in stationary phase
Species: Schizosaccharomyces pombe
Database: PomBase single-locus phenotype annotations
Description: A cell phenotype in which the amount of reactive oxygen species (ROS) measured in a cell is lower than normal when the population in which the cell is found is in stationary phase.
Identifier: FYPO:0002143
Synonyms: decreased cellular ROS level in stationary phase; reduced cellular reactive oxygen species level in stationary phase; reduced cellular ROS level in stationary phase
Parent terms: is a decreased level of substance in cell; is a altered cellular reactive oxygen species level

Genes whose perturbation gives this phenotype (10):
- ecl1 (extender of chronological lifespan protein Ecl1): ecl1+ (wild_type, Overexpression, microscopy) PMID:19352039
- ecl2 (protein Ecl2): ecl2+ (wild_type, Overexpression, microscopy) PMID:19352039
- ecl3 (protein Ecl3): ecl3+ (wild_type, Overexpression, microscopy) PMID:19352039
- git3 (G-protein-coupled receptor Git3): git3delta (deletion, microscopy) PMID:19266076
- grx3 (CIA machinery monothiol glutaredoxin Grx3): grx3+ (wild_type, Overexpression, Flow cytometry data) PMID:18182845
- grx4 (CIA machinery monothiol glutaredoxin Grx4): grx4+ (wild_type, Overexpression, Flow cytometry data) PMID:18182845
- oga1 (protein stm1): oga1+ (wild_type, Overexpression, microscopy) PMID:23640107
- pka1 (cAMP-dependent protein kinase catalytic subunit Pka1): pka1delta (deletion, microscopy) PMID:16822282
- sck2 (serine/threonine protein kinase S6K family Sck2): sck2delta (deletion, microscopy) PMID:16822282
- txl1 (thioredoxin-1-like protein Txl1): txl1+ (wild_type, Overexpression, Substance quantification) PMID:17668038
